Organism: Homo sapiens
Source: miEAA, GO Annotations indirect mature

microRNAs (3):
- hsa-miR-10b-5p
- hsa-miR-222-3p
- hsa-miR-92b-3p

microRNA set: uroporphyrinogen decarboxylase activity (GO:0004853)
